CTD Gene-Disease Associations
Organism: Homo sapiens
Source: Harmonizome
Disease-gene interactions from manually curated literature

SPASTIC PARAPLEGIA 45, AUTOSOMAL RECESSIVE: NT5C2
alpha 1-Antitrypsin Deficiency: SERPINA1
  A plasma protein metabolism disease that has_material_basis_in defective production of the protease inhibitor alpha 1-antitrypsin (A1AT), leading to decreased A1AT activity in the blood and lungs, and deposition of excessive abnormal A1AT protein in liver cells. (Human Disease Ontology, DOID_13372)
Mental retardation, X-linked, with cerebellar hypoplasia and distinctive facial appearance: OPHN1
Epidermolysis Bullosa: ITGB4
BODY MASS INDEX QUANTITATIVE TRAIT LOCUS 13: BMIQ13
MITOCHONDRIAL DNA DEPLETION SYNDROME 8A (ENCEPHALOMYOPATHIC TYPE WITH RENAL TUBULOPATHY): RRM2B
Mental Retardation, X-Linked, Syndromic 14: UPF3B
Ornithine Carbamoyltransferase Deficiency Disease: OTC
Fibrosis Of Extraocular Muscles, Congenital, 3A, with or without Extraocular Involvement: TUBB3
Hereditary Motor And Sensory Neuropathy, Type IIC: TRPV4
Congenital Hypothyroidism: IGSF1, DUOX2, TPO, TSHR
  A hypothyroidism that is present at birth. (Human Disease Ontology, DOID_0050328)
Myopia 10: MYP10
Nystagmus 3, congenital, autosomal dominant: NYS3
Flaujeac factor deficiency: KNG1
Leydig Cell Hypoplasia: LHCGR
Xeroderma Pigmentosum, Complementation Group G: ERCC5
  Xeroderma pigmentosum complementation group G (XPG) is an extremely rare subtype of xeroderma pigmentosum (XP; see this term), a rare photodermatosis predisposing to skin cancers. (Orphanet Rare Disease Ontology, Orphanet_276267)
Diabetes Mellitus, Insulin-Dependent, 19: IFIH1
CAPILLARY MALFORMATIONS, CONGENITAL: GNAQ
Bronchiectasis With Or Without Elevated Sweat Chloride 3: SCNN1G
Combined Saposin Deficiency: PSAP
Hypospadias 1, X-Linked: MAMLD1, AR
Growth Retardation, Developmental Delay, Coarse Facies, And Early Death: FTO
Prekallikrein Deficiency: KLKB1
Ureteral Neoplasms: AHR
Budd-Chiari Syndrome: JAK2, F5
Hypomagnesemia primary: FXYD2, CLDN16
Congenital idiopathic intestinal pseudoobstruction: FLNA, IPOX
Glycogen Storage Disease IC: SLC37A4
Alveolar Bone Loss: ALPL, TNFSF11
Lipoid congenital adrenal hyperplasia: STAR, CYP11A1
